Organism: Homo sapiens
Source: ChEA3 tissue library, adipose
Content: genes co-expressed with the factor in samples of this tissue

Co-expressed genes (300):
RP11-289A15.1 RP11-474L11.5 AC006461.2 BMP2KL RP3-472M2.2 RP11-635N19.2 CEACAMP2 RP11-445J14.1 GAPDHP61 SSXP10 RP11-428G5.7 YBX1P3 METTL25 CTD-2301A4.3 PSMD10P1 CTD-2540L5.9 GLRA1 ADGB SLC25A6P3 SMG1P3 ARGFXP2 RP11-22B10.3 RP11-539G18.1 RP11-329J18.4 RP3-525L6.2
CHD9 RP11-665C16.1 RP11-102M11.1 RP11-58O3.1 RPL12P20 RPL7P49 RP11-72B4.2 RP11-311B14.1 ENPP7P8 CTD-3193K9.1 RP11-117N2.2 RAD51B CTB-152G17.5 ENPP6 RP11-256K9.1 ZNF782 REC114 RGS17P1 DDX3P2 LHFPL5 PCDHGB9P RP11-27M5.1 INSYN2A ENO1P3 RP11-428I12.1
RP11-532F6.2 MAGEB10 KIF1B RP11-271C24.3 ATP5PBP1 RP11-677M14.6 CSMD3 BIRC6 CTD-2553L13.7 RP11-578F21.1 TIGD1 NOTCH2NLA TAF9BP1 ATAD2B RP11-453N18.1 RP11-82O19.2 ANKRD30BL CCDC169 BNIP3P42 VPS13C SPATA31G1 AC093826.1 RNF113B RP11-160A9.3 MEIS2
RP11-9J18.1 RPL23AP40 CHP2 LDHAL6A CPLANE1 PRELID1P3 NF1 RP11-74D7.1 C6orf163 HMGN1P8 IGHVII-28-2 PCDHGB8P RP11-454F8.2 AP000769.1 MIA2 AC004076.7 COQ10BP2 VPS13D HMGB3P14 YY1P1 ERVW-1 OR1K1 AC004945.1 RP11-718B12.5 FAM151B
AMZ2P2 MKRN5P RP11-108K3.5 USF1P1 TAS2R13 DDX18P1 RELL1 RP3-415N12.1 RP11-144O23.22 KDM5A RP11-749H20.3 PIRT CEACAMP1 RP11-646I6.3 SLC38A9 TMEM14EP HTR3B KIAA0825 RPL17P19 ZNF407 CEP350 NDUFA8P1 CRIPTOP6 CTD-2037K23.1 PTP4A1P3
RP4-744I24.4 MTCYBP2 MTND5P5 RP11-475E11.2 RP11-1029M24.4 RP11-415D17.1 RP11-64D22.1 HIGD1AP16 RP11-15J10.9 ZBED6 RP1-308E4.1 FCRL5 EFCAB5 WDFY3 OR52H1 RP11-293A21.2 PRH2 ZBTB8OSP1 AC013429.5 AC016549.1 ZNF90P1 AC096949.1 ADAM32 RP11-451F14.1 MTND4P32
TPMTP2 CTD-2554C21.2 NBEAL1 RP4-800M22.4 RP11-589M4.4 RP11-94P14.1 ERCC6L2 KMT2C TMPPE TEX35 ZBTB37 TAS2R18P RP11-2J18.1 ALMS1 CFL1P1 AC079807.3 SRMP2 SLC2A3P2 BRWD1 BTBD10P2 RP11-568G11.5 CTD-2193P3.1 OR5C1 DDHD1 NECTIN4-AS1
RP11-95J11.1 AL049758.2 RP11-203I2.2 TPH2 CTD-2593A12.3 RAD51AP1P1 HERC1 SHPRH AC016831.3 SETX MTCO1P29 FAM217A SHMT1P1 APLF RP11-307I2.1 RPS26P21 SPHAR SMG1 TAS2R39 RP11-1017G21.3 TRAPPC2P2 RP1-161N10.1 UBR5 TRAPPC3L PRDM5
ZNF236 RP11-793H13.12 AC159540.14 DUTP7 RBM15 ACSBG1 RP11-627K11.3 CTC-209L16.1 CCDC7 RIF1 SZT2 RBISP2 ARF1P2 RFTN1P1 ZNF471 HIGD1AP8 SPG11 SPDYE8 SULT1C5P BTBD18 CTD-3145H4.1 BLTP1 ZNF480 RBMXL3 ARL5AP2
YWHAQP6 MTND1P34 UGT1A1 FNDC3B TECRL USP34 POFUT3 RNGTTP1 RP11-386I23.1 MEGF11 PTPRS RP11-59D5__B.3 RP1-224A6.8 RP11-536C10.3 SCART1 ARHGAP5 RP11-852E15.1 GJB7 TULP4 ZNF484 TOR1AIP2 FBXO15 RP4-669B10.6 RPL7P7 KRT26
ZNF442 CTC-498M16.3 CNGB3 RP11-56B16.1 SPTBN1 SMG1P1 ABCA6 TAS2R64P RP11-737O24.3 RP11-337A23.5 UBR4 MACF1 METTL21AP1 RP11-123C21.2 CCDC171 RP11-813P10.1 OR52I1 CCDC148 ZMYND19P1 ASH1L AP000866.1 RBM12B ZNF800 GOT2P1 ZEB2
RNF213 AHNAK ZFYVE26 HELZ ALG11 LOC100421166 RP11-317B17.4 AL365202.1 DMXL1 AC007256.5 ZNF451 RP11-280O24.3 PHB1P19 HLA-T CYP4A44P INVS RP11-91K8.2 AC002400.1 GARS1P1 RP11-449H3.2 LPP HUWE1 RP11-393I2.2 SMG1P5 NPY6RP

Transcription factor: TRPS1 (transcriptional repressor GATA binding 1)
